mRNA 3'-end processing
Xenopus tropicalis, Gene Ontology annotations

Any process involved in forming the mature 3' end of an mRNA molecule.

Identifier: GO:0031124
Synonyms: mRNA 3' end processing
Parent terms: is a mRNA processing; is a RNA 3'-end processing
Child terms with annotated genes: mRNA 3'-end processing by stem-loop binding and cleavage (8); mRNA alternative polyadenylation (2)
Aspect: biological process
Evidence codes: IBA biological aspect of ancestor; IEA electronic annotation; ISS sequence or structural similarity

Genes annotated directly (1):
- pabpn1 (poly(A) binding protein, nuclear 1): acts upstream of or within, ISS

Genes annotated directly: acts upstream of or within, IEA (24):
clp1, cpsf4, cpsf4l, cstf1, cstf2, cstf3, cstf3l, LOC100491871, LOC100496477, LOC101734659, LOC101735090, LOC105947167, LOC105947458, LOC108647437, LOC108648826, LOC116406640, LOC116406745, LOC116410379, LOC116410384, nudt21, pcf11, ssu72, wdr33, XB5939409

Genes annotated directly: involved in, IBA (5):
mtpap, rprd1a, rprd1b, rprd2, tent2

Further genes annotated to more specific terms (10):
cpsf7, cpsf2, LOC105948070, cpsf6, fip1l1, lsm11, LOC100487104, cpsf3, lsm10, slbp
